Organism: Canis lupus familiaris
Source: Gene Ontology annotations
Aspect: biological process
Evidence codes: IEA electronic annotation

Genes annotated directly (1):
- ASCL1 (achaete-scute family bHLH transcription factor 1): involved in, IEA

GO term: noradrenergic neuron development
The process whose specific outcome is the progression of a noradrenergic neuron over time, from initial commitment of the cell to a specific fate, to the fully functional differentiated cell.
Identifier: GO:0003358
Synonyms: norepinephrine secreting neuron development
Parent terms: is a neuron development; part of noradrenergic neuron differentiation
